# coronary artery

Organism: Danio rerio
Source: ZFIN single-gene phenotypes, by affected structure or process
Aspect: zebrafish anatomy

Artery that carries blood from the efferent branchial artery to the cardiac ventricle.  The artery runs along the ventral surface of the bulbus arteriosus.

Genes whose perturbation gives this phenotype (2):
- pdgfrb (platelet-derived growth factor receptor, beta polypeptide): (spatial pattern) pdgfrb<um148/um148>; mu105Tg/mu105Tg; ncv22Tg/ncv22Tg; um13Tg/um13Tg ZDB-PUB-220129-8; (decreased amount) pdgfrb<um148/um148>; mu105Tg/mu105Tg; ncv22Tg/ncv22Tg; um13Tg/um13Tg ZDB-PUB-220129-8
- ppargc1a (peroxisome proliferator-activated receptor gamma, coactivator 1 alpha): (endothelial cell increased amount) ppargc1a<bns176/bns176>; hu5333Tg ZDB-PUB-191120-11; (endothelial cell decreased amount) ppargc1a<bns176/bns176>; hu5333Tg ZDB-PUB-191120-11

Identifier: ZFA:0005812
Synonyms: coronary vessel
Parent terms: is a anatomical entity; is a artery; part of heart vasculature
